Highly expressed in Embryonic stem cell
Homo sapiens, miEAA, Cellular miRNAome Highly expressed mature

microRNAs (11):
hsa-miR-302a-3p, hsa-miR-92b-3p, hsa-miR-191-5p, hsa-miR-21-5p, hsa-miR-10a-5p, hsa-miR-302a-5p, hsa-miR-92a-3p, hsa-miR-302b-3p, hsa-miR-148a-3p, hsa-miR-26a-5p, hsa-miR-302d-3p
